# Srebf2

Organism: Mus musculus
Source: miEAA, NPInter mature

microRNAs (10):
mmu-miR-140-3p mmu-miR-6240 mmu-miR-674-3p mmu-miR-193b-3p mmu-miR-194-5p mmu-miR-431-3p mmu-miR-874-3p mmu-miR-28a-3p mmu-miR-193a-3p mmu-miR-708-3p
